Organism: Homo sapiens
Source: DisGeNET, all sources
Class: Disease or Syndrome; Congenital Abnormality

Score 0.3 or more (24):
COX10, SCO1, COX8A, COA8, COX20, COX6B1, COX14, MT-CO2, MT-CO1, PET100, FASTKD2, SCO2, TACO1, SURF1, COA3, MT-CO3, MT-TN, COX5A, COX15, MTCO2P12, COA5, PET117, MT-TS1, COXFA4

Score 0.1 to 0.3 (3):
HNRNPU, KLC1, MT-TL1

Score below 0.1, mostly text-mined (38):
- CPOX (coproporphyrinogen oxidase)
- COA6 (cytochrome c oxidase assembly factor 6)
- COX6A2 (cytochrome c oxidase subunit 6A2)
- GAA (alpha glucosidase)
- LRPPRC (leucine rich pentatricopeptide repeat containing)
- COA7 (cytochrome c oxidase assembly factor 7)
- GFM2 (GTP dependent ribosome recycling factor mitochondrial GFM2)
- MRRF (mitochondrial ribosome recycling factor)
- SLC25A20 (solute carrier family 25 member 20)
- CHKB (choline kinase beta)
- COX4I1 (cytochrome c oxidase subunit 4I1)
- COX6A1 (cytochrome c oxidase subunit 6A1)
- COX7A1 (cytochrome c oxidase subunit 7A1)
- EHHADH (enoyl-CoA hydratase and 3-hydroxyacyl CoA dehydrogenase)
- GBE1 (1,4-alpha-glucan branching enzyme 1)
- HADHA (hydroxyacyl-CoA dehydrogenase trifunctional multienzyme complex subunit alpha)
- OPA1 (OPA1 mitochondrial dynamin like GTPase)
- PTGS1 (prostaglandin-endoperoxide synthase 1)
- PTGS2 (prostaglandin-endoperoxide synthase 2)
- SOD1 (superoxide dismutase 1)
- STXBP1 (syntaxin binding protein 1)
- UCN (urocortin)
- CCS (copper chaperone for superoxide dismutase)
- COX17 (cytochrome c oxidase copper chaperone COX17)
- FARS2 (phenylalanyl-tRNA synthetase 2, mitochondrial)
- SIRT4 (sirtuin 4)
- SIRT3 (sirtuin 3)
- SIRT1 (sirtuin 1)
- ETHE1 (ETHE1 persulfide dioxygenase)
- PLCE1 (phospholipase C epsilon 1)
- COX16 (cytochrome c oxidase assembly factor COX16)
- PINK1 (PTEN induced kinase 1)
- MRPL44 (mitochondrial ribosomal protein L44)
- COX4I2 (cytochrome c oxidase subunit 4I2)
- CEP89 (centrosomal protein 89)
- COX19 (cytochrome c oxidase assembly factor COX19)
- OTOA (otoancorin)
- COX18 (cytochrome c oxidase assembly factor COX18)

Disease: Cytochrome-c Oxidase Deficiency
UMLS: C0268237
